Organism: Homo sapiens
Source: Harmonizome dataset GO Biological Process Annotations 2023
Set type: biological process
Association: gene-biological process associations from curated gene annotations
Measurement: association by literature curation

Genes (29):
ACE, ARMC6, BATF, BMP4, FLT3, FST, FSTL3, HOXB4, INHBA, KIT, LMBR1L, LYN, MEOX1, MIXL1, MLF1, MLLT3, PLD4, PLEK, PRRC2C, PTPRC, SBDS, SFRP1, SHH, SP7, TGFB1,
TMEM190, TNFRSF13B, TP53, UFL1

Gene list: hematopoietic progenitor cell differentiation
The process in which precursor cell type acquires the specialized features of a hematopoietic progenitor cell, a class of cell types including myeloid progenitor cells and lymphoid progenitor cells. (Gene Ontology, GO_0002244)
Link: http://amigo.geneontology.org/amigo/term/GO_0002244
